# protein localization to microvillus

Organism: Macaca mulatta
Source: Gene Ontology annotations
Aspect: biological process
Evidence codes: IBA biological aspect of ancestor; IEA electronic annotation

A process in which a protein is transported to, or maintained in, a location within a microvillus.

Genes annotated directly (2):
- ANKS4B (ankyrin repeat and sterile alpha motif domain containing 4B): involved in, IBA; IEA
- USH1C (USH1 protein network component harmonin): involved in, IEA

Identifier: GO:1904106
Synonyms: protein localisation in microvillus; protein localisation to microvillus; protein localization in microvillus
Parent terms: is a protein localization to actin cytoskeleton
